# Antley-Bixler syndrome with disordered steroidogenesis

Organism: Homo sapiens
Source: Rat Genome Database disease ontology annotations
Evidence codes: IAGP association of genotype and phenotype

An Antley-Bixler syndrome that is characterized at birth or prenatally by malformations and deformities affecting the majority of the skeleton and other areas of the body with autosomal recessive inheritance of the FGFR2 gene.

Genes annotated directly (2):
- FGFR2 (fibroblast growth factor receptor 2): IAGP from ClinVar PMID:10067911; IAGP from ClinVar PMID:10394936; IAGP from ClinVar PMID:11390973; 4 more
- POR (cytochrome p450 oxidoreductase): IAGP from ClinVar; IAGP from OMIM; IAGP from ClinVar PMID:14758361; 5 more

Identifier: DOID:0050462
Synonyms: ABS1; Antley-Bixler syndrome, autosomal dominant; Antley-Bixler syndrome like phenotype with disordered steroidogenesis; Antley-Bixler Syndrome with Genital Anomalies and Disordered Steroidogenesis; Congenital Adrenal Hyperplasia Due To Apparent Combined P450c17 and P450c21 Deficiency; POR deficiency
Parent terms: is a autosomal recessive disease; is a Antley-Bixler syndrome; is a Urogenital Abnormalities
